phosphatidylserine binding
Mus musculus, Gene Ontology annotations

Binding to phosphatidylserine, a class of glycophospholipids in which a phosphatidyl group is esterified to the hydroxyl group of L-serine.

Identifier: GO:0001786
Parent terms: is a phospholipid binding; is a anion binding; is a modified amino acid binding
Aspect: molecular function
Evidence codes: IBA biological aspect of ancestor; IDA direct assay; IEA electronic annotation; IMP mutant phenotype; ISO sequence orthology; ISS sequence or structural similarity; TAS traceable author statement

Genes annotated directly (38):
- Adgrb1 (adhesion G protein-coupled receptor B1): enables, IDA PMID:17960134
- Adgrg1 (adhesion G protein-coupled receptor G1): enables, IDA PMID:32452062
- Anxa13 (annexin A13): enables, IBA; IEA; ISO
- Anxa5 (annexin A5): enables, IDA PMID:12000961; IBA
- Anxa9 (annexin A9): enables, ISS; IBA; IEA; ISO
- Asap1 (ArfGAP with SH3 domain, ankyrin repeat and PH domain1): enables, IDA PMID:16431365
- Cd300lf (CD300 molecule like family member F): enables, IDA PMID:21865548
- Cidec (cell death-inducing DFFA-like effector c): enables, IDA PMID:30361435
- Cpne6 (copine VI): enables, IDA PMID:9886090
- Fcho2 (FCH domain only 2): enables, IDA PMID:21762413
- Gap43 (growth associated protein 43): enables, IBA; ISO; IEA
- Gramd1b (GRAM domain containing 1B): enables, IDA PMID:30220461
- Gsdmd (gasdermin D): enables, IDA PMID:27383986; IBA
- Havcr1 (hepatitis A virus cellular receptor 1): enables, IDA PMID:18083575; IBA; ISO
- Hmgb1 (high mobility group box 1): enables, TAS PMID:20826760; IEA; ISO
- Hspa8 (heat shock protein family A (Hsp70) member 8): enables, IDA (part of late endosomal microautophagy; occurs in dendritic cell; occurs in late endosome membrane) PMID:21238931
- Mfge8 (milk fat globule EGF and factor V/VIII domain containing): enables, IDA PMID:12000961; IBA; IEA; ISO
- Plcd1 (phospholipase C, delta 1): enables, IDA PMID:23892088
- Plekhn1 (pleckstrin homology domain containing N1): enables, ISS; IBA; IEA; ISO
- Rpe65 (retinal pigment epithelium 65): enables, ISS
- Rs1 (retinoschisis (X-linked, juvenile) 1 (human)): enables, IDA PMID:17325137; IDA PMID:20677810
- Scarb2 (scavenger receptor class B, member 2): enables, IDA PMID:29199275
- Smpd3 (sphingomyelin phosphodiesterase 3, neutral): enables, IDA PMID:21550973
- Syt1 (synaptotagmin I): enables, ISO; IEA
- Syt10 (synaptotagmin X): enables, IDA (has input calcium(2+)) PMID:12860971
- Syt2 (synaptotagmin II): enables, IDA (has input calcium(2+)) PMID:12860971
- Syt4 (synaptotagmin IV): enables, ISO; IEA
- Syt5 (synaptotagmin V): enables, IDA (has input calcium(2+)) PMID:12860971
- Syt6 (synaptotagmin VI): enables, IDA (has input calcium(2+)) PMID:12860971
- Syt7 (synaptotagmin VII): enables, IDA (has input calcium(2+)) PMID:12860971
- Syt9 (synaptotagmin IX): enables, IDA (has input calcium(2+)) PMID:12860971
- Timd2 (T cell immunoglobulin and mucin domain containing 2): enables, IBA; ISO
- Timd4 (T cell immunoglobulin and mucin domain containing 4): enables, IDA PMID:13886198; IDA PMID:17960135; IBA; ISO
- Timd5 (T cell immunoglobulin and mucin domain containing 5): enables, IBA; ISO
- Timd6 (T cell immunoglobulin and mucin domain containing 6): enables, IBA; ISO
- Tln1 (talin 1): enables, IMP PMID:20150896
- Trem2 (triggering receptor expressed on myeloid cells 2): enables, ISS (part of macrophage); IEA; ISO
- Trim72 (tripartite motif-containing 72): enables, IDA PMID:19043407

Genes annotated directly: enables, IBA (16):
Anxa1, Anxa10, Anxa11, Anxa2, Anxa3, Anxa4, Anxa6, Anxa7, Anxa8, Gsdma, Gsdma2, Gsdma3, Gsdmc, Gsdmc2, Gsdmc3, Gsdmc4

Genes annotated directly: enables, IEA; ISO (4):
- Mme (membrane metallo endopeptidase)
- C1qa (complement component 1, q subcomponent, alpha polypeptide)
- Axl (AXL receptor tyrosine kinase)
- C1qc (complement component 1, q subcomponent, C chain)

Genes annotated directly: enables, ISS; IEA; ISO (9):
- Appl1 (adaptor protein, phosphotyrosine interaction, PH domain and leucine zipper containing 1)
- Appl2 (adaptor protein, phosphotyrosine interaction, PH domain and leucine zipper containing 2)
- Cavin2 (caveolae associated 2)
- Gas6 (growth arrest specific 6)
- Jph2 (junctophilin 2)
- Mark1 (MAP/microtubule affinity regulating kinase 1)
- Osbpl10 (oxysterol binding protein-like 10)
- Osbpl5 (oxysterol binding protein-like 5)
- Osbpl8 (oxysterol binding protein-like 8)

Genes annotated directly: enables, ISO (8):
C1qb Cd300a Cpne1 Marcks Scarb1 Syt3 Sytl2 Thbs1

Shown not to apply (1):
- Plcd1 : enables, IDA PMID:23892088
